# protein/peptide accumulation: increased (1,4-dithiothreitol)

Organism: Saccharomyces cerevisiae S288C
Source: Saccharomyces Genome Database phenotype annotations

Genes whose perturbation gives this phenotype (1):
- HAC1 (transcription factor HAC1): null, classical genetics, 3-fold increase in the levels of Pre10p, a 20S core particle subunit, compared to wt cells under con PMID:42666081

Parent terms: is a protein/peptide accumulation: increased
